Organism: Mus musculus
Source: miEAA, GO Annotations indirect mature

microRNAs (75):
mmu-let-7b-5p mmu-miR-1187 mmu-miR-1192 mmu-miR-125b-5p mmu-miR-1306-5p mmu-miR-15a-5p mmu-miR-16-5p mmu-miR-17-5p mmu-miR-181a-5p mmu-miR-185-5p mmu-miR-188-5p mmu-miR-1904 mmu-miR-1942 mmu-miR-1943-5p mmu-miR-195a-5p mmu-miR-204-5p mmu-miR-210-3p mmu-miR-2136 mmu-miR-216a-5p mmu-miR-218-5p mmu-miR-23a-3p mmu-miR-27a-3p mmu-miR-297b-3p mmu-miR-29b-3p mmu-miR-301b-3p
mmu-miR-3065-5p mmu-miR-3071-5p mmu-miR-3078-5p mmu-miR-3097-5p mmu-miR-3098-3p mmu-miR-3105-3p mmu-miR-329-3p mmu-miR-340-5p mmu-miR-344d-3p mmu-miR-344e-3p mmu-miR-3473a mmu-miR-34a-5p mmu-miR-362-3p mmu-miR-410-3p mmu-miR-425-5p mmu-miR-429-3p mmu-miR-449a-5p mmu-miR-466a-3p mmu-miR-466a-5p mmu-miR-466d-3p mmu-miR-466d-5p mmu-miR-466e-3p mmu-miR-466e-5p mmu-miR-466f-3p mmu-miR-466i-5p
mmu-miR-466k mmu-miR-466l-5p mmu-miR-466n-3p mmu-miR-466p-5p mmu-miR-466q mmu-miR-467a-5p mmu-miR-467f mmu-miR-467g mmu-miR-495-3p mmu-miR-497a-5p mmu-miR-503-5p mmu-miR-5104 mmu-miR-5119 mmu-miR-669a-5p mmu-miR-669c-3p mmu-miR-669f-3p mmu-miR-669f-5p mmu-miR-669l-5p mmu-miR-669m-3p mmu-miR-669p-5p mmu-miR-742-3p mmu-miR-764-5p mmu-miR-8103 mmu-miR-882 mmu-miR-883b-5p

microRNA set: calcium ion transport into cytosol (GO:0060402)
